Gene set: EIF3A
Species: Homo sapiens
Database: Enrichr library BioPlex 2017
Set type: proteins that physically interact with the named protein or belong to its complex
Resource: http://bioplex.hms.harvard.edu/

Genes (12):
CPNE2, EIF3E, EIF3F, EIF3G, EIF3H, EIF3I, EIF3L, EIF3M, EIF4A1, GPBP1, GPBP1L1, RSPH9
